electron transport coupled proton transport
Arabidopsis thaliana, Gene Ontology annotations

The transport of protons against an electrochemical gradient, using energy from electron transport.

Identifier: GO:0015990
Parent terms: is a energy coupled proton transmembrane transport, against electrochemical gradient
Aspect: biological process
Evidence codes: IBA biological aspect of ancestor; IEA electronic annotation

Genes annotated directly (1):
- cox1 (cytochrome c oxidase subunit 1): involved in, IEA

Genes annotated directly: involved in, IBA (6):
ND5, ndhD, ndhF, ndhK, AT5G11770, nad4
